GOBP_ESTABLISHMENT_OF_PROTEIN_LOCALIZATION_TO_POSTSYNAPTIC_MEMBRANE
Homo sapiens, MSigDB 2026.2.Hs, GO biological process

establishment of protein localization to postsynaptic membrane

Exact source: GO:1903540

Members (15):
ARHGAP44 CPLX1 EXOC4 GRIP1 GRIP2 GRIPAP1 LRRC7 NSG1 RAB11A RAB8A RAPSN SACM1L SCRIB STX3 VPS35
